# PMC9795334-mmc3.xlsx-Sheet1-HSC 6Hr DOWN

Organism: Homo sapiens
Source: Enrichr library Rummagene signatures
Set type: gene sets mined from supplementary tables of open-access papers
Resource: https://rummagene.com/

Labelled down (195):
ABCA1 ABCG1 ADAM22 ADCY9 AKR1B10 AKR1B15 ALDH1A1 ALDOC AMPD3 ANG APOE ARHGAP26 ARMC3 ART4 ATP11C ATP13A2 ATP8A1 BAZ2B BDH2 BEX4 BGN BRD8 CALHM6 CAPSL CAVIN2
CCDC62 CCDC69 CCND3 CD27 CDKN1B CHCHD7 CHST15 CLCA1 CLEC1A CLEC2D CMPK2 CNRIP1 COQ8A CORO7 CPXM1 DDX4 DENND1C DHRS3 DIO2 DNAH1 DNTT DPP4 DUSP1 ELMO3 EPHX1
EPSTI1 EVL EXPH5 FAP FBP1 FHL1 FKBP7 FMO5 FOS GALM GFI1 GM2A GPRIN2 GSAP GSTK1 GSTM1 GSTM5 GSTT1 H2AC25 H2AZ2 H3-3A H3-5 HACD4 HDAC11 HIGD1C
HOXB5 IER2 IFI44 IFIT1 IFIT1B IGF2R IGFBP4 IL15 IL16 INTS6L ISLR ITGA4 ITIH5 JUN KAZALD1 KLF12 KLHL24 LST1 LTB MAMDC2 MAP2K5 MAPK12 MARCKS MCEE MEIS1
MGST2 MYO1F NAV2 NDRG1 NEFH NEIL1 NEO1 NFKBIA NFKBIZ NR3C2 NRXN1 NXNL2 OBSCN OSGEPL1 P3H3 PABPC4L PDZK1IP1 PER3 PHLDB2 PIK3IP1 PINK1 PLCL1 PLXNC1 PML PPARGC1A
PRDX6 PRR15 PRTN3 PTPN18 PTPN22 PYGM RAB17 RAB37 RAB40A RAB40AL RAB40B RAMP1 RARB RASSF4 RBM5 RBP1 RCN2 REC8 REPS2 RNASE4 RNASE6 RORA RPL13 RPL18 RPL37A
RPL37AP8 RPS10 RPS15 RPS19 RPS24 RPS7 RRM2B RUNX1T1 SCAPER SELENBP1 SELENOM SIK1 SIRT3 SLAMF1 SMPDL3A SOX6 SPEG SPO11 SRGAP3 ST3GAL6 STXBP4 SULT1A1 SULT1A2 SULT1A3 SULT1A4
SUPT16H SYNE2 THBD TIMP2 TLE2 TLE6 TMEM191B TMEM191C TNIK TRIM47 TSC22D3 TSLP TSPAN32 UNC45B VNN1 VPREB1 VWF ZBTB20 ZC3H6 ZFAND5

Study: PMC9795334
